TASK1
Homo sapiens, Harmonizome dataset COSMIC Cell Line Gene CNV Profiles

cell line derived from -666 (Catalogue of Somatic Mutations In Cancer)

Set type: cell line
Association: gene-cell line associations by copy number variation of gene across cell lines
Measurement: copy number variation by microarray

High copy number (32):
- PA2G4P4 (proliferation-associated 2G4 pseudogene 4)
- TIPARP (TCDD inducible poly(ADP-ribose) polymerase)
- LINC00886 (long independently transcribed non-coding RNA 886)
- KCNAB1-AS1 (KCNAB1 antisense RNA 1)
- SSR3 (signal sequence receptor subunit 3)
- TIPARP-AS1 (TIPARP antisense RNA 1)
- KCNAB1 (potassium voltage-gated channel subfamily A regulatory beta subunit 1)
- PTX3 (pentraxin 3)
- LINC00881 (long independently transcribed non-coding RNA 881)
- CCNL1 (cyclin L1)
- LINC00880 (long independently transcribed non-coding RNA 880)
- SHOX2 (SHOX homeobox 2)
- LEKR1 (leucine, glutamate and lysine rich 1)
- RSRC1 (arginine and serine rich coiled-coil 1)
- SLC66A1LP (solute carrier family 66 member 1 like, pseudogene)
- VEPH1 (ventricular zone expressed PH domain containing 1)
- MIR5194 (microRNA 5194)
- ASAP1-IT1 (ASAP1 intronic transcript 1)
- CYRIB (CYFIP related Rac1 interactor B)
- ASAP1 (ArfGAP with SH3 domain, ankyrin repeat and PH domain 1)
- GSDMC (gasdermin C)
- SNORA25 (small nucleolar RNA, H/ACA box 25)
- KIF21A (kinesin family member 21A)
- REDIC1 (regulator of DNA class I crossover intermediates 1)
- ABCD2 (ATP binding cassette subfamily D member 2)
- SLC2A13 (solute carrier family 2 member 13)
- LRRK2 (leucine rich repeat kinase 2)
- MIR1206 (microRNA 1206)
- MIR1205 (microRNA 1205)
- LINC02912 (long independently transcribed non-coding RNA 2912)
- MIR1204 (microRNA 1204)
- PVT1 (Pvt1 oncogene)

Low copy number (12):
- TP53TG3 (TP53 target 3)
- TP53TG3D (TP53 target 3D)
- HERC2P4 (HERC2 pseudogene 4)
- SLC6A10P (solute carrier family 6 member 10, pseudogene)
- TP53TG3B (TP53 target 3B)
- LOC390705 (protein phosphatase 2 regulatory subunit B''beta pseudogene)
- IGH (immunoglobulin heavy locus)
- PSG9 (pregnancy specific beta-1-glycoprotein 9)
- PSG5 (pregnancy specific beta-1-glycoprotein 5)
- PSG6 (pregnancy specific beta-1-glycoprotein 6)
- PSG4 (pregnancy specific beta-1-glycoprotein 4)
- LOC284344 (uncharacterized LOC284344)
